PMC3968145-pone.0093388.s005.xls-down-regulated genes-Unnamed 2
Homo sapiens, Enrichr library Rummagene signatures

Study: PMC3968145
Set type: gene sets mined from supplementary tables of open-access papers
Resource: https://rummagene.com/

Labelled down (855):
NOA1, DDX24, ANKRD13C, COX6B1, RSRC1, ANXA2P2, MRPL24, NDUFA12, EIF1AY, ACTR1A, LDHB, YWHAE, PRDX1, TIMM8B, GGA2, PRKACB, NEDD4, MDH1, PGAP6, EDF1, AHCYL1, ITGB7, ZNF319, NOP14, SUPV3L1,
MLLT3, ATP6V1A, EIF3G, MLF2, PFDN1, CRTAM, RRP36, KLF2, MAN1A2, NRM, SNRNP25, POLR2C, AP2M1, REXO4, PSMD4, HPGD, AKR1B1, H2BC13, MAF1, FADD, PNMA1, CGRRF1, GMCL2, GTF2F1, EIF3I,
MPHOSPH10, ACTL6A, PPP1R7, CTR9, IPO7, RPS3A, CHMP7, SLC25A20, AARS1, SP4, MAPK9, NR1D1, FANCF, RPF1, TRAM1, KLF9, TBCC, CDC5L, CCR7, GMCL1, DRG1, FARSA, CCT2, RHBDD1, GPX4,
CSNK1G3, HACD2, CISD2, YEATS4, C1D, ARHGAP5, PRKCSH, TMEM91, COQ5, TSG101, PRPF19, MCM5, ETFA, ATP5MC1, PI4K2A, TMEM109, MRPL45, SNRPD3, PLRG1, BID, RFC3, UBE3A, SHMT2, SLC2A1, SUMF2,
INPP5B, MNAT1, NRIP1, TOMM22, NDUFC2, GTF2B, DAD1, SRSF8, UTP11, API5, EIF2S3B, NCK2, DCTPP1, KCNN4, SELENOK, UHMK1, PSMA2, CHCHD4, CRTC3, NRBP1, AZIN1, IMPDH2, POP4, EIF2S3, KLHDC3,
CPSF2, SENP2, TRIM32, SLC35D2, SF3B5, POLR2B, HCCS, IRF2BP2, TFAM, UBE2G1, ADK, PCCB, OXCT1, KDSR, PPA1, SDHAF1, APPBP2, COG5, URI1, MXI1, NDUFC2-KCTD14, TUSC2, RPL27A, STRN3, LCK,
SPCS2, ALYREF, CD180, USP11, CZIB, CSTF1, UBR7, DDX23, GNA11, MYDGF, PLCG1, TIPRL, ANAPC13, POLR1E, NSA2, RAB1B, UTP6, RNASEK, FBXO25, PDK4, APOBEC3H, PDPR, UCP2, H2AC4, PPIL1,
ERG28, H2BC5, UBE2L5, EAPP, MALSU1, PRKCH, CBX6, ATG4C, UGDH, NDUFA9, MRPL49, FBP1, PSMD13, CCT4, NPM1, HSPA4, CHMP6, RBX1, NARS2, COPS2, PITPNC1, INTS13, LTB, POLR2E, ABCB1,
PNRC2, AGGF1, RNF26, MRPL47, SCYL1, DDX21, PDRG1, CKAP2, CCT5, ATP5PB, CIAO2B, NHERF1, RHOH, CCNG1, BDH2, FBL, H2AC18, SLC30A5, RPL9, KCTD5, CDKN2AIP, RUNX3, RPL23, GMPS, PPP2R5E,
EBF1, GPX1, MCM6, VBP1, ASH2L, CD3E, AK5, SKP2, CENPQ, HADHB, PDIA3, IL7R, ALDOC, LCMT2, FCMR, S1PR5, COG6, MRPS11, NUMA1, UQCRH, SCFD1, GPI, MRPL17, EIF1AX, PANX1,
LRPPRC, RPL7, BIN1, CCDC47, CYCS, NCAPD2, TMX1, VPS35, LGALS3, RPL12, DNAJA2, RPL34, EIF4H, ZER1, CHMP4BP1, RAD50, ITM2C, SF3B6, HADHA, MASTL, MID2, PIGU, CCT7, ILRUN, TRAPPC3,
NOMO3, AKT3, PNPO, NBR1, NIFK, PPP1R16B, CA5B, H1-5, ATIC, POLR2K, RRAGA, RPS27, P4HB, ZDHHC13, MORC3, FLT3LG, LDLR, ERGIC3, SEC11C, AASDHPPT, POGLUT1, GIMAP1, OLA1, RAB1C, COG3,
SQLE, DUSP11, SYF2, SKAP1, CDCA7L, FAM3C, ISCA2, COX6A1, TOMM5, VPS11, VTA1, FAM32A, EIF4A3, APLF, MCCC2, PRPS1, FKBP4, RCHY1, CILK1, POT1, SEC23B, UBL5, ZNF431, SSBP2, NR1H2,
ID3, LARP7, TIMM9, IPO8, ATF1, RNASE6, CHMP1B, ATP8B2, PAICS, ILF2, ANXA5, BCAP31, ORC5, SEH1L, CHTF8, UQCR10, DERPC, SCD, TRIM28, PRKAR2A, POLD3, ST13P5, RPP14, EIF3E, UBE2L3,
SNAP29, HIGD2B, SPTAN1, AIP, CYP1B1, CD200R1, BRK1, SNRPD1, CCND2, NUP43, CYB5A, PDIA4, LIX1L, GOT2, UBXN2A, SNX9, PIP5K1A, SGPP1, GRB2, CTCF, ACO2, MTX2, ADSL, MGAT2, MRPS23,
GPAA1, CWF19L1, MAN1C1, RTRAF, MRPL46, SMC1A, CDC14C, SIT1, TOMM7, SKA3, H1-4, ZMYND11, UBE2Z, IKBKE, ELP4, IL27RA, UTP4, PUS7, CCT3, MRPL34, MSMO1, SRM, CAMLG, E2F5, SELENON,
FAU, BCL11B, PPP1CC, LBH, NDUFB5, TFDP2, HAUS2, UTP14A, ARCN1, RRS1, RPS5, NAE1, NAT10, EEF2, HIGD2A, HLTF, ISCA1, SPOUT1, SPCS1, ADAT1, NPAT, SLBP, RPS28, HABP4, STMN1,
LEMD3, CTSH, ATP5F1C, SPN, NOMO1, DCUN1D4, OAT, PPP2CB, CNEP1R1, PRPF40A, SMARCA5, COPZ1, WEE1, TPI1, GTF3C6, TPMT, RRM1, TRIM27, UXT, TMEM9B, DOK2, IARS2, HIF1AN, SRFBP1, SCFD2,
UPF1, HNRNPA0, ZCRB1, MED17, TARS1, CYB5B, EIF3C, CAPNS1, ITPKC, TADA2B, RPL29, RDX, PWP1, RNF168, TRAPPC4, FBXL14, GDI2, NUP155, NCKAP1, SAMM50, TXNL1, ZBTB6, ICAM2, VPS25, WDR36,
H2BC11, MTSS1, MTDH, TFB2M, RRAGC, CREB3, ST13, ZFPL1, NSMCE1, EXOSC1, NT5E, PSMC4, ASNSD1, MINPP1, CDC34, PPP1R15A, ZNF418, H2AC21, LGMN, GTPBP10, EIF1B, ZIK1, LSG1, RTF1, MANEA,
PSMB6, RAB5B, FUT8, PTDSS1, FBXO4, ITGB3BP, FEM1B, H1-10, ATP6V1F, MCM4, EOMES, ANAPC16, APPL1, EBAG9, SNRPA, ABCE1, TAX1BP1, PHB2, DDX1, TOMM70, PAX5, NDUFB11, AHR, TERF2IP, UQCRHL,
NOP58, PRF1, LYPLA1, MTA2, HCST, CCDC91, POLR2H, GLO1, TAF12, TCTN3, GABPB1, PPP2CA, APOBEC3B, NOMO2, RNF125, PSME3, HIKESHI, ATF7IP2, CLN6, SYNJ2BP, PYGB, H2AC8, RPS12, PCNA, ACLY,
LGALS1, TXNDC11, PLIN3, SRD5A3, RPL11, SDAD1, DCK, RWDD2B, SLA2, RPL39, UBE2D2, USP12, CDK4, MSH2, CDKN1B, SDHC, BFAR, DYRK2, PEA15, RPS25, RANBP6, TAF4B, BZW2, SKP1, LIN7C,
IL6ST, PRDX3, CD200R1L, HNMT, SEC22B, TMTC3, ZBTB41, HACD3, SAV1, ANXA2, ODC1, ETHE1, IL10RA, LSM3, VIPR1, TDP1, CD3D, THAP11, HOOK3, SDHB, EIF3CL, ATP6V1E1, ARL4C, EXOC6B, EIF2S1,
APP, ITK, VRK1, RAB33A, CUL5, CRCP, GANAB, TSR2, CIAO2A, WWP1, VAMP7, LMAN2, EPRS1, DCAF17, SPOCK2, RALA, TAF7, RFC2, PDCD10, UBE2K, RAB2B, MAPK8, TICAM2, MOCS3, DCTD,
EID1, CAND1, PSMA6, CCDC59, LIN54, NOLC1, SERPINB9, SLC25A5, ST13P4, GLG1, PSMG2, MRPS21, EXOC5, CWC22, RBM38, ISOC1, SLIRP, RPS17, SBDS, EIF2AK1, ATP6AP1, EIF2AK3, ZBTB10, GSTP1, NKAP,
ITGA6, SUCLG2, HSF2, NOG, ETS1, RRP1B, NDUFA6, PCBP2, ZNHIT6, NMD3, ICMT, ARPC1A, SUB1, GPATCH1, DUSP12, LRPAP1, CREBL2, CNDP2, EDEM2, FKBP3, RHEB, TXNDC12, PURA, MAL, CRYZ,
ANAPC7, GRAPL, CD160, ZFAND6, APEX1, RAB11A, NEDD1, RPS29, STAP1, TCEA1, MRPS30, ARL6IP1, RUVBL1, PSMD12, IFT57, DFFA, GRAP, ECH1, GTF2A2, HYCC1, NSMCE3, TERF2, SNRPB, SEC62, MRPL3,
TRA2B, ERH, ARFGAP3, DNAJC8, H2AC19, STIP1, SNRNP27, EEA1, SESN3, IRF8, TOB2, GIMAP7, FBXO8, DDB1, FERMT3, VAMP8, UBA2, MLC1, APOBEC3D, GFUS, H1-2, TBPL1, JUN, NDFIP1, CD5,
PSMD10, PARP1, GNG7, RAB29, IDH2, PPP3CC, POLR1B, SRP68, CDC14B, ABT1, BSG, RAD51C, DRG2, BTBD1, MPI, MRPL51, GTF2H1, RPL24, OLIG1, PLD4, YBEY, ORC3, ING3, SESN1, RNGTT,
S1PR1, SNRPB2, ZNF786, EIF3M, HSPB1, PKIA, H2AC20, RPS19, AHSA1, NCR1, XAB2, VPS4A, COX5B, CLNS1A, CD79B, PECAM1, ST6GAL1, RNF7, METTL14, AGPS, ATP6AP2, POLE2, IDH3G, SLC30A6, RPS6KA1,
NDUFA2, TP53, FOXO4, HDAC2, DDIT4, MALT1, DHPS, COX11, FADS2, EXOSC9, RSL1D1, BCL11A, NAA38, CPNE3, SRP72, APOBEC3F, SUMO3, HSD17B12, CST3, AP5M1, KIF3A, ESD, RSL24D1, DPP4, PSMD8,
XBP1, CNIH1, STRAP, GHITM, POLR2I, TRAT1, ZNF277, SMC3, CIAPIN1, NNT, RFK, SNX6, RAB35, PDE7A, PPIG, GSPT1, APOBEC3G, NR1D2, MRPS35, FUBP3, SRP54, PIM2, TCEAL8, UBE2Q2, AGFG2,
CD247, ACVR2A, VPS72, FLNA, UTP14C, CHMP4B, MLX, CETN2, SELENOT, SNX16, LDLRAP1, SLC30A9, CAPN1, DCAF12, PTK2, CSNK1G2, DPYSL2, LMAN1, GABARAPL2, MED4, DNAJC10, EIF3F, FUNDC1, MLEC, EIF3L,
NDUFA8, DPM1, HAUS1, USP16, COX8A
